Organism: Mus musculus (genes given as human orthologs)
Source: Harmonizome dataset MPO Gene-Phenotype Associations
Set type: phenotype
Association: gene-phenotype associations from phenotyping studies of knockout mice
Measurement: association by various assays depending on phenotype

Genes (120):
ADRM1, AKAP1, AMBP, ATM, ATR, BCL2, BMP15, BRWD1, C1GALT1, CASP2, CCDC169-SOHLH2, CCNB1IP1, CDC20, CDC25B, CDK2, CDK5RAP2, CKS2, CLPP, CPEB1, DDX4, DICER1, DMC1, DND1, DNMT3L, EXO1,
FADS2, FANCC, FETUB, FIGLA, FMN2, FOXC1, FOXO3, FSHR, GDF9, GJA4, GPR3, HFM1, HORMAD1, HORMAD2, HSF1, HSF2, IMMP2L, IRS2, KIT, KITLG, LEPR, LFNG, LHB, LIN28A, MAD2L2,
MARF1, MCM8, MCM9, MEI1, MEIOB, MLH1, MLH3, MOS, MSH4, MSH5, NBN, NOBOX, NOS3, NPM2, NPPC, NPR2, NRIP1, OCA2, PABPC1L, PADI6, PDE3A, PEG3, PEPD, PRDM1, PRDM9,
PRLR, PTGER2, RAD21, RAD21L1, RAD51C, RANBP9, REC8, RSPO1, SCARB1, SGO2, SH2B1, SLX4, SMARCAD1, SMC1B, SOX3, SPATA22, SPIN1, SPO11, STAG3, STRA8, SUN1, SYCE2, SYCE3, SYCP2, SYCP3,
TAF4B, TBPL2, TDRD1, TERB1, TERC, TET1, TEX12, TP73, TRIP13, UBB, UBE3A, USP1, WDR48, WNT4, YBX2, ZC3HC1, ZFX, ZP1, ZP2, ZP3

Gene list: abnormal oogenesis
atypical formation or failure to form the female germ cells (Mammalian Phenotype Ontology, MP_0001931)
Link: http://www.informatics.jax.org/searches/Phat.cgi?id=MP:0001931
